Disease: sympathetic ophthalmia
Species: Mus musculus
Database: Alliance of Genome Resources disease annotations
Description: A panuveitis that is characterized by bilateral diffuse intraocular inflammation following penetrating trauma to an eye, has symptom blurry vision, watering, pain, and photophobia.
Identifier: DOID:12029
Synonyms: sympathetic ophthalmias; sympathetic uveitides; sympathetic uveitis
Parent terms: is a autoimmune disease of eyes, ear, nose and throat; is a panuveitis
Evidence codes: IEA electronic annotation

Associated genes (2):
- H2-Eb1 (histocompatibility 2, class II antigen E beta): implicated via orthology, IEA based on HLA-DRB1 (Hsa)
- H2-Eb2 (histocompatibility 2, class II antigen E beta2): implicated via orthology, IEA based on HLA-DRB1 (Hsa)
